Organism: Homo sapiens
Source: ChEA3, ARCHS4 co-expression library
Content: the 300 genes whose expression follows the factor's most closely across public RNA-seq samples

Co-expressed genes (300):
LENG8, SRRM2, ACIN1, UBR4, KMT2D, MLLT6, ARHGEF1, DDX17, KDM2A, SNRNP70, KLF13, PBX2, TRRAP, SF1, NUP210, SMCR8, SUPT6H, BLTP2, GIGYF1, KDM5C, AKNA, MYO9B, GRK2, SP1, KMT2B,
SRCAP, DNM2, CHD3, EHBP1L1, CCDC88C, GCN1, TMC6, TRIM60P10Y, NMTRS-TGA3-1, IGHD1-1, IGHD1-14, IGHD1-20, IGHD1-26, IGHD1-7, IGHD1OR15-1A, IGHD1OR15-1B, IGHD2-21, IGHD4-11, IGHD4-17, IGHD4-23, IGHD4-4, IGHD4OR15-4A, IGHD4OR15-4B, IGHD5-12, IGHD5-18,
IGHD5-24, IGHD5-5, IGHD5OR15-5A, IGHD5OR15-5B, IGHD6-13, IGHD6-19, IGHD6-25, IGHD6-6, IGHD7-27, IGHVIII-22-2, TRBD1, TRDD1, TRDD2, TRDD3, ELOCP4, NOP9, ADCY7, TSPY21P, IGHD3OR15-3A, IGHD3OR15-3B, SUN2, KRTAP5-14P, ELOCP13, ENGASE, YWHAEP2,
SLC7A6, PLCG1, TSPY16P, MTND3P3, STAT6, RAPGEF1, PRPF8, IGHD2OR15-2A, IGHD2OR15-2B, HUWE1, TMEM63A, DENND4B, ELOCP9, UBTF, PRRC2A, SMG1, FAM78A, ASXL1, CDY8P, FBRS, ETS1, TMC8, PPP6R1, ATP8B2, INPPL1,
BAZ2A, TMEM259, TCF20, ARHGEF2, ABCA7, MTND3P20, DOCK2, KHNYN, U2AF2, CARMIL2, TYK2, MED13L, SMG5, SEC16A, FAM193B, AHSA2P, TRAPPC10, RASGRP2, CYTH1, ZSWIM8, NBEAL2, RNF169, ARHGAP4, CPSF7, OGT,
ATM, EML3, LDB1, IGKV2D-36, TRIP12, CREBBP, CMTR1, SNRNP200, IGF2R, UPF1, ANAPC2, TLN1, PCNX3, CLASRP, ARHGAP30, CSNK1G2, JADE2, ELOCP10, ELOCP34, NEURL4, PRRC2B, ARHGAP45, ARHGEF18, WASH5P, HNRNPL,
ZC3H11A, MOGS, CRIPTOP1, HDAC7, PKD1P1, POM121, IKZF1, GTF3C1, NR2C2, ARAP1, DCAF8, STK10, FAM53B, PPP1R9B, ATP11B, HIRA, CHD4, VPS13D, FMNL1, USP9YP24, ILF3, PIEZO1, SBF1, RBM33, ZMIZ2,
BRK1P2, WDR81, SYMPK, DOCK8, ATXN7L3, USP24, TAOK2, DIDO1, CIC, SETD1B, TUBGCP6, NUFIP2, STAT5B, CNOT1, MTA2, IGHVII-67-1, SEPTIN9, GGA3, UBR5, PHRF1, MACF1, HCFC1, TCF7, AHNAK, ESYT2,
DIAPH1, CARD11, SFPQ, USP19, BIRC6, PLCB2, EP300, DGKD, HNRNPUL1, CPSF1, ISY1-RAB43, IL4R, GLYR1, MCL1, POLE, KDM3B, LRCH4, PCNX1, UBE2V1P7, FUS, REXO1, ZZEF1, WDTC1, DCAF15, NLRC5,
PRR12, NSUN5P1, CABIN1, PSD4, SPEN, PGGHG, ATXN2L, DDX42, CCDC88B, DENND11, BAG6, EEF2, SEC24C, WNK1, GAK, NSD1, MAP3K3, MSN, SUGP2, NUMA1, EVL, ZNF646, WDR26, ADAR, ELOCP17,
PARVG, MTOR, RBMY2UP, ELF4, CAPN15, MYH9, DDX39B, GVINP1, ZAP70, TBC1D2B, TEPSIN, NUP153, CUL9, COXFA4, EIF4B, SKIC2, PAN2, RNF44, ATP2A3, UGGT1, ATXN1L, HNRNPU, ARID1A, ASXL2, ZNF609,
CHD8, CSK, INTS1, CRAMP1, TAF1, MBNL1, RASAL3, GRK6, NPLOC4, BCL2, MED15, SBNO2, SF3A1, RASA3, IQGAP1, MAN2C1, MAPK8IP3, WDR82, NLRC3, RNF213, MICAL1, RPL23AP42, ITGAL, POLR1A, SH3BP1

Transcription factor: ZBTB40 (zinc finger and BTB domain containing 40)
